# unspecified (part 12 of 13)

Organism: Danio rerio
Source: Alliance of Genome Resources curated wild-type expression
Aspect: zebrafish anatomy

Annotation with this anatomy term indicates that a structure was not specified by the author.

Genes expressed here, continued:
- tsc22d3: (Zygote:1-cell, RNA in situ); (Pharyngula:Prim-5, RNA in situ); 32 more
- rps26l: (Blastula:Oblong, RNA in situ); (Blastula:Dome, RNA in situ); 32 more
- arfgef1: (Gastrula:Bud, RNA in situ); (Segmentation:20-25 somites, RNA in situ); 32 more
- sec23a: (Gastrula:Bud, RNA in situ); (Gastrula:75%-epiboly, RNA in situ); 4 more
- tph1b: (Pharyngula:Prim-15, RNA in situ) PMID:14516688; (Pharyngula:Prim-5, RNA in situ) PMID:14516688; 1 more
- cryba4: (Adult, mass spec) PMID:18449354
- hey2 (hes related family bHLH transcription factor with YRPW motif 2): (Segmentation:5-9 somites, RNA in situ) PMID:14593478; (Segmentation:1-4 somites, RNA in situ) PMID:14593478; 1 more
- pdcd4a: (Gastrula:Shield, RNA in situ); (Gastrula:90%-epiboly, RNA in situ); 6 more
- gtf3c3: (Hatching:Pec-fin, RNA in situ); (Cleavage:16-cell, RNA in situ); 32 more
- dok4: (Segmentation:14-19 somites, RNA in situ); (Cleavage:64-cell, RNA in situ); 32 more
- selenot2: (Pharyngula:Prim-25, RNA in situ); (Segmentation:5-9 somites, RNA in situ); 9 more
- cyp19a1b: (Adult, RNA in situ) PMID:11264405; (Adult, RT-PCR) PMID:11264405
- bmp2a: (Gastrula:75%-epiboly, RT-PCR) PMID:9370264; (Segmentation:1-4 somites, RT-PCR) PMID:9370264; 7 more
- zgc:56235: (Blastula:Oblong, RNA in situ); (Blastula:128-cell, RNA in situ); 32 more
- mstnb: (Larval:Protruding-mouth, RT-PCR) PMID:15042708; (Larval:Protruding-mouth, RT-PCR) PMID:14555747; 65 more
- serinc5: (Gastrula:75%-epiboly, RNA in situ); (Gastrula:Shield, RNA in situ); 4 more
- ssb: (Gastrula:Bud, RNA in situ); (Gastrula:75%-epiboly, RNA in situ); 4 more
- icmt: (Pharyngula:High-pec, RNA in situ); (Hatching:Long-pec, RNA in situ)
- cldng: (Segmentation:14-19 somites, RT-PCR) PMID:15937927
- smad9: (Larval:Day 5, immunohistochemistry) PMID:18267096; (Cleavage:8-cell, immunohistochemistry) PMID:18267096; 48 more
- ngdn: (Blastula:Sphere, RNA in situ); (Segmentation:26+ somites, RNA in situ); 32 more
- cgnb: (Hatching:Long-pec, RNA in situ); (Pharyngula:High-pec, RNA in situ); 5 more
- sox19b: (Gastrula:50%-epiboly, RNA in situ); (Gastrula:Bud, RNA in situ) PMID:17322405; 12 more
- bmper: (Segmentation:10-13 somites, RNA in situ)
- cutc: (Cleavage:64-cell, RNA in situ); (Gastrula:Bud, RNA in situ); 32 more
- rpl10: (Blastula:30%-epiboly, RNA in situ); (Pharyngula:Prim-15, RNA in situ); 32 more
- cdc27: (Hatching:Pec-fin, RNA in situ); (Blastula:Sphere, RNA in situ); 32 more
- acin1a: (Cleavage:64-cell, RNA in situ); (Cleavage:2-cell, RNA in situ); 32 more
- rtn4rl2b: (Gastrula:Bud, RT-PCR) PMID:12949137; (Segmentation:20-25 somites, RT-PCR) PMID:12949137; 10 more
- nrros: (Segmentation:14-19 somites, RT-PCR) PMID:15937927
- stmn1a: (Gastrula:75%-epiboly, RNA in situ); (Gastrula:Bud, RNA in situ); 4 more
- mmp9: (Segmentation:5-9 somites, RNA in situ); (Blastula:Oblong, RNA in situ); 33 more
- rprd1b: (Segmentation:1-4 somites, RNA in situ); (Pharyngula:Prim-15, RNA in situ); 32 more
- polr1f: (Segmentation:14-19 somites, RNA in situ); (Gastrula:Bud, RNA in situ); 32 more
- slc7a2: (Pharyngula:Prim-25, RNA in situ); (Pharyngula:High-pec, RNA in situ); 6 more
- mhc1uja: (Gastrula:75%-epiboly, RNA in situ); (Blastula:Dome, RNA in situ); 32 more
- cers5: (Pharyngula:Prim-5, RNA in situ); (Segmentation:26+ somites, RNA in situ); 5 more
- wdr37: (Segmentation:10-13 somites, RNA in situ); (Blastula:128-cell, RNA in situ); 32 more
- ddx42: (Gastrula:75%-epiboly, RNA in situ); (Pharyngula:High-pec, RNA in situ); 32 more
- im:6911955: (Pharyngula:Prim-5, RNA in situ); (Blastula:Dome, RNA in situ); 32 more
- rhogb (ras homolog family member Gb): (Hatching:Long-pec, RNA in situ); (Segmentation:14-19 somites, RT-PCR) PMID:15937927; 1 more
- zfand2a: (Blastula:High, RNA in situ); (Gastrula:Shield, RNA in situ); 32 more
- alg6: (Gastrula:Shield, RNA in situ); (Blastula:1k-cell, RNA in situ); 32 more
- mrpl15: (Blastula:512-cell, RNA in situ); (Blastula:Dome, RNA in situ); 32 more
- lama1: (Segmentation:5-9 somites, RNA in situ) PMID:16321372; (Gastrula:Shield, RNA in situ) PMID:16321372; 3 more
- slc25a14: (Blastula:1k-cell, RNA in situ); (Gastrula:75%-epiboly, RNA in situ); 32 more
- im:7144269: (Blastula:Dome, RNA in situ); (Zygote:1-cell, RNA in situ); 32 more
- plag1 (pleiomorphic adenoma gene 1): (Cleavage:16-cell, RT-PCR) PMID:16378757; (Larval:Days 21-29, RT-PCR) PMID:16378757; 38 more
- im:7160566: (Segmentation:14-19 somites, RNA in situ)
- taf13: (Cleavage:32-cell, RNA in situ); (Gastrula:50%-epiboly, RNA in situ); 32 more
- atp1b2a (ATPase Na+/K+ transporting subunit beta 2a): (Segmentation:1-4 somites, RNA in situ); (Gastrula:Germ-ring, RNA in situ); 9 more
- gata2a: (Segmentation:26+ somites, RNA in situ) PMID:15314655; (Blastula:512-cell, RT-PCR) PMID:16807888; 45 more
- fsd1l: (Segmentation:14-19 somites, RNA in situ)
- ins: (Hatching:Long-pec, RNA in situ) PMID:12941629; (Hatching:Long-pec, RNA in situ) PMID:15031114; 9 more
- im:7144835: (Gastrula:Bud, RNA in situ); (Pharyngula:Prim-25, RNA in situ); 32 more
- wdr36: (Gastrula:50%-epiboly, RNA in situ); (Cleavage:16-cell, RNA in situ); 32 more
- hdr (hematopoietic death receptor): (Segmentation:10-13 somites, RNA in situ) PMID:10934476; (Hatching:Long-pec, RNA in situ) PMID:10934476; 2 more
- pnrc2: (Larval:Day 5, RNA in situ)
- uba2 (ubiquitin-like modifier activating enzyme 2): (Blastula:128-cell, RNA in situ); (Blastula:512-cell, RNA in situ); 32 more
- gja3: (Larval:Day 4, RT-PCR) PMID:15213236; (Pharyngula:Prim-5, RNA in situ) PMID:15213236; 15 more
- im:7139240: (Segmentation:14-19 somites, RNA in situ); (Blastula:High, RNA in situ); 32 more
- rps27a: (Zygote:1-cell, RNA in situ); (Cleavage:16-cell, RNA in situ); 32 more
- ube2v1: (Hatching:Long-pec, RNA in situ); (Segmentation:1-4 somites, RNA in situ); 32 more
- fxr1: (Gastrula:75%-epiboly, RNA in situ); (Gastrula:90%-epiboly, RNA in situ); 4 more
- bzw1b: (Blastula:1k-cell, RNA in situ); (Gastrula:50%-epiboly, RNA in situ); 32 more
- im:7144374: (Segmentation:10-13 somites, RNA in situ); (Hatching:Pec-fin, RNA in situ); 32 more
- nkx1-2a: (Segmentation:26+ somites, RNA in situ) PMID:15183316; (Gastrula:75%-epiboly, RNA in situ) PMID:15183316; 4 more
- ahsa1b (activator of HSP90 ATPase activity 1b): (Gastrula:50%-epiboly, RNA in situ); (Cleavage:8-cell, RNA in situ); 32 more
- hoxa2b: (Pharyngula:Prim-15, immunohistochemistry) PMID:12086473; (Hatching:Long-pec, immunohistochemistry) PMID:12086473; 10 more
- clxn: (Gastrula:75%-epiboly, RNA in situ); (Blastula:Sphere, RNA in situ); 32 more
- med17: (Hatching:Long-pec, RNA in situ) PMID:17088561; (Pharyngula:Prim-5, RNA in situ) PMID:17088561
- tbx20: (Pharyngula:Prim-15, RNA in situ) PMID:10656766; (Pharyngula:Prim-15, RNA in situ) PMID:10906473; 21 more
- ncapd2: (Segmentation:10-13 somites, RNA in situ); (Gastrula:50%-epiboly, RNA in situ); 11 more
- atp1a3b: (Adult, cDNA clone) PMID:11435403; (Larval:Day 5, RNA in situ); 1 more
- bsg: (Gastrula:50%-epiboly, RNA in situ); (Segmentation:14-19 somites, RNA in situ); 32 more
- zgc:112083: (Pharyngula:Prim-25, RNA in situ); (Gastrula:Shield, RNA in situ); 32 more
- commd2: (Cleavage:16-cell, RNA in situ); (Blastula:Sphere, RNA in situ); 32 more
- arcn1a: (Segmentation:5-9 somites, RNA in situ); (Segmentation:14-19 somites, RNA in situ)
- fzd9b: (Segmentation:10-13 somites, RNA in situ) PMID:11685582; (Segmentation:14-19 somites, RNA in situ) PMID:11685582; 1 more
- mlh1: (Cleavage:32-cell, RNA in situ); (Hatching:Long-pec, RNA in situ); 32 more
- im:7136486: (Zygote:1-cell, RNA in situ); (Pharyngula:High-pec, RNA in situ); 32 more
- strap (serine/threonine kinase receptor associated protein): (Blastula:Oblong, RNA in situ); (Segmentation:20-25 somites, RNA in situ); 32 more
- nucks1a: (Blastula:30%-epiboly, RNA in situ); (Blastula:Oblong, RNA in situ); 26 more
- sumo3a: (Cleavage:4-cell, RNA in situ); (Segmentation:10-13 somites, RNA in situ); 32 more
- rln3a (relaxin 3a): (Segmentation:14-19 somites, RNA in situ)
- nsfl1c (NSFL1 (p97) cofactor (p47)): (Blastula:512-cell, RNA in situ); (Pharyngula:Prim-25, RNA in situ); 32 more
- si:ch211-204c21.1 (si:ch211-204c21.1): (Gastrula:75%-epiboly, RNA in situ); (Gastrula:90%-epiboly, RNA in situ); 4 more
- mtf2: (Pharyngula:Prim-5, RNA in situ); (Blastula:30%-epiboly, RNA in situ); 8 more
- slc35f6: (Hatching:Long-pec, RNA in situ); (Pharyngula:High-pec, RNA in situ)
- tcf15: (Segmentation:1-4 somites, RNA in situ) PMID:11562356; (Segmentation:10-13 somites, RNA in situ) PMID:9765210; 2 more
- dnajb4: (Cleavage:4-cell, RNA in situ); (Hatching:Pec-fin, RNA in situ); 32 more
- ero1a: (Zygote:1-cell, RNA in situ); (Blastula:256-cell, RNA in situ); 32 more
- cxcl12a: (Blastula:256-cell, RT-PCR) PMID:17517144; (Pharyngula:Prim-5, RNA in situ) PMID:12444253; 30 more
- fbxo11a: (Hatching:Long-pec, RNA in situ); (Blastula:1k-cell, RNA in situ); 32 more
- ptpn18: (Segmentation:5-9 somites, RNA in situ); (Hatching:Long-pec, RNA in situ); 32 more
- ponzr4: (Pharyngula:Prim-15, RNA in situ); (Blastula:1k-cell, RNA in situ); 32 more
- si:dkey-97l20.2: (Cleavage:4-cell, RNA in situ); (Pharyngula:Prim-25, RNA in situ); 32 more
- tfap2a: (Gastrula:75%-epiboly, RNA in situ) PMID:14534133; (Segmentation:1-4 somites, RNA in situ) PMID:14697367; 13 more
- mxtx1: (Pharyngula:Prim-15, RNA in situ); (Pharyngula:High-pec, RNA in situ); 5 more
- im:7151441: (Segmentation:26+ somites, RNA in situ); (Segmentation:10-13 somites, RNA in situ); 32 more
- fgfr3: (Segmentation:10-13 somites, RNA in situ) PMID:11861475; (Pharyngula:Prim-25, RNA in situ) PMID:11287195; 9 more
- si:ch211-202f3.3: (Segmentation:14-19 somites, RNA in situ)
- cisd2: (Blastula:128-cell, RNA in situ); (Cleavage:4-cell, RNA in situ); 32 more
- mipepb: (Zygote:1-cell, RNA in situ); (Hatching:Pec-fin, RNA in situ); 32 more
- ppt2a.3: (Segmentation:10-13 somites, RNA in situ); (Blastula:256-cell, RNA in situ); 32 more
- mta2: (Gastrula:90%-epiboly, RNA in situ); (Segmentation:5-9 somites, RNA in situ); 32 more
- josd2 (Josephin domain containing 2): (Blastula:Dome, RNA in situ); (Segmentation:26+ somites, RNA in situ); 32 more
- nrn1a (neuritin 1a): (Segmentation:10-13 somites, RNA in situ); (Segmentation:5-9 somites, RNA in situ); 1 more
- im:7146822: (Segmentation:14-19 somites, RNA in situ); (Pharyngula:Prim-5, RNA in situ); 32 more
- mafga: (Larval:Day 4, RT-PCR) PMID:15207702; (Pharyngula:Prim-5, RT-PCR) PMID:15207702; 4 more
- tesca (tescalcin a): (Cleavage:2-cell, RNA in situ); (Cleavage:16-cell, RNA in situ); 32 more
- ttn.1: (Gastrula:90%-epiboly, RNA in situ); (Gastrula:50%-epiboly, RNA in situ); 4 more
- cpm (carboxypeptidase M): (Segmentation:5-9 somites, RNA in situ); (Gastrula:Bud, RNA in situ); 7 more
- ptger3: (Cleavage:32-cell, RNA in situ); (Pharyngula:High-pec, RNA in situ); 32 more
- im:7140346: (Segmentation:26+ somites, RNA in situ); (Blastula:128-cell, RNA in situ); 32 more
- c8a: (Pharyngula:Prim-15, RNA in situ); (Pharyngula:Prim-25, RNA in situ)
- hbs1l: (Blastula:1k-cell, RNA in situ); (Hatching:Pec-fin, RNA in situ); 32 more
- mlx: (Blastula:Sphere, RNA in situ); (Cleavage:2-cell, RNA in situ); 32 more
- cdh2: (Hatching:Long-pec, RNA in situ) PMID:15126039; (Gastrula:Bud, RT-PCR) PMID:17826762; 30 more
- id:ibd3370: (Pharyngula:Prim-5, RNA in situ)
- esr2a: (Pharyngula:Prim-5, RNA in situ) PMID:15261834; (Segmentation:1-4 somites, RNA in situ) PMID:15261834; 8 more
- sf3b2: (Larval:Day 5, RNA in situ); (Gastrula:Shield, RNA in situ); 5 more
- rangap1b: (Blastula:High, RNA in situ); (Blastula:256-cell, RNA in situ); 32 more
- rps6kb1b: (Segmentation:14-19 somites, RNA in situ); (Cleavage:32-cell, RNA in situ); 32 more
- th: (Hatching:Pec-fin, RNA in situ) PMID:11231083; (Pharyngula:Prim-25, immunohistochemistry) PMID:10191060; 20 more
- prps1a: (Gastrula:50%-epiboly, RNA in situ); (Gastrula:Bud, RNA in situ); 7 more
- tfa: (Pharyngula:Prim-5, northern) PMID:15108321; (Adult, northern) PMID:15108321; 14 more
- dhrs3a: (Hatching:Long-pec, RNA in situ); (Pharyngula:High-pec, RNA in situ)
- pyroxd1: (Segmentation:20-25 somites, RNA in situ); (Segmentation:5-9 somites, RNA in situ); 32 more
- mtg1: (Segmentation:26+ somites, RNA in situ); (Segmentation:14-19 somites, RNA in situ); 32 more
- six3a: (Gastrula:75%-epiboly, RNA in situ) PMID:9545529; (Gastrula:75%-epiboly, cDNA clone) PMID:9545529; 27 more
- mapk8b: (Segmentation:14-19 somites, cDNA clone) PMID:10995439
- ube2d2l: (Gastrula:90%-epiboly, RNA in situ); (Blastula:256-cell, RNA in situ); 32 more
- timm23a: (Blastula:256-cell, RNA in situ); (Segmentation:20-25 somites, RNA in situ); 32 more
- aplnra: (Blastula:Sphere, RNA in situ) PMID:17085078
- sack1ha: (Cleavage:16-cell, RNA in situ); (Pharyngula:High-pec, RNA in situ); 32 more
- mtpn: (Cleavage:8-cell, RNA in situ); (Cleavage:64-cell, RNA in situ); 32 more
- abi1a: (Zygote:1-cell, RNA in situ); (Blastula:High, RNA in situ); 32 more
- im:7152120: (Segmentation:20-25 somites, RNA in situ); (Gastrula:Germ-ring, RNA in situ); 32 more
- pnpla7b: (Cleavage:64-cell, RNA in situ); (Segmentation:14-19 somites, RNA in situ); 32 more
- irf6: (Cleavage:2-cell, RNA in situ) PMID:15939375; (Gastrula:75%-epiboly, RNA in situ) PMID:15939375; 2 more
- rbbp9: (Hatching:Long-pec, RNA in situ); (Blastula:Dome, RNA in situ); 32 more
- adra2a: (Hatching:Long-pec, RT-PCR) PMID:16000146
- slc4a2a: (Gastrula:Shield, RNA in situ); (Gastrula:90%-epiboly, RNA in situ); 4 more
- im:7148405: (Pharyngula:Prim-25, RNA in situ); (Segmentation:1-4 somites, RNA in situ); 32 more
- tyr: (Segmentation:14-19 somites, RNA in situ) PMID:11455427; (Pharyngula:High-pec, RNA in situ) PMID:11455427; 2 more
- ckba: (Segmentation:14-19 somites, RNA in situ)
- pgpep1: (Segmentation:1-4 somites, RNA in situ); (Segmentation:20-25 somites, RNA in situ); 32 more
- odf2b: (Segmentation:10-13 somites, RNA in situ); (Gastrula:Bud, RNA in situ); 32 more
- hoxb1a: (Gastrula:Bud, RT-PCR) PMID:14757516; (Segmentation:5-9 somites, RNA in situ); 18 more
- cops3: (Blastula:High, RNA in situ); (Gastrula:Bud, RNA in situ); 32 more
- hdgfl2: (Blastula:Oblong, RNA in situ); (Segmentation:20-25 somites, RNA in situ); 32 more
- gna12a: (Pharyngula:Prim-5, RNA in situ) PMID:15928205; (Hatching:Long-pec, RNA in situ) PMID:15928205
- zmat5: (Gastrula:Germ-ring, RNA in situ); (Pharyngula:Prim-15, RNA in situ); 32 more
- sec24c: (Segmentation:10-13 somites, RNA in situ); (Blastula:1k-cell, RNA in situ); 32 more
- ncbp3: (Gastrula:Shield, RNA in situ); (Pharyngula:Prim-15, RNA in situ); 32 more
- gtpbp1: (Segmentation:14-19 somites, RNA in situ) PMID:15621534; (Pharyngula:High-pec, RNA in situ); 1 more
- thoc1: (Segmentation:14-19 somites, RNA in situ); (Pharyngula:High-pec, RNA in situ); 32 more
- zgc:162698: (Pharyngula:High-pec, RNA in situ); (Cleavage:2-cell, RNA in situ); 32 more
- im:7140628: (Zygote:1-cell, RNA in situ); (Gastrula:75%-epiboly, RNA in situ); 32 more
- nadkb: (Blastula:Oblong, RNA in situ); (Segmentation:5-9 somites, RNA in situ); 32 more
- ska1: (Pharyngula:Prim-5, RNA in situ); (Segmentation:20-25 somites, RNA in situ); 1 more
- mettl5: (Cleavage:8-cell, RNA in situ); (Cleavage:64-cell, RNA in situ); 32 more
- mknk2b: (Gastrula:Shield, RNA in situ); (Blastula:High, RNA in situ); 32 more
- im:4789589: (Segmentation:1-4 somites, RNA in situ); (Segmentation:26+ somites, RNA in situ); 32 more
- ndufaf2: (Cleavage:8-cell, RNA in situ); (Cleavage:2-cell, RNA in situ); 32 more
- ddx39ab: (Segmentation:1-4 somites, RNA in situ); (Pharyngula:Prim-15, RNA in situ); 32 more
- chuk: (Blastula:1k-cell, RNA in situ) PMID:16051172; (Blastula:1k-cell, RNA in situ); 46 more
- cfh (complement factor H): (Blastula:512-cell, RNA in situ); (Blastula:256-cell, RNA in situ); 32 more
- nfyc: (Blastula:1k-cell, RNA in situ); (Pharyngula:Prim-25, RNA in situ); 32 more
- odc1: (Gastrula:Germ-ring, RNA in situ); (Hatching:Pec-fin, RNA in situ); 35 more
- nufip2: (Gastrula:90%-epiboly, RNA in situ); (Cleavage:32-cell, RNA in situ); 32 more
- sdha: (Gastrula:50%-epiboly, RNA in situ); (Blastula:512-cell, RNA in situ); 32 more
- zfand1: (Cleavage:2-cell, RNA in situ); (Gastrula:50%-epiboly, RNA in situ); 32 more
- prpf6: (Hatching:Pec-fin, RNA in situ); (Gastrula:Bud, RNA in situ); 32 more
- snrpf: (Cleavage:2-cell, RNA in situ); (Gastrula:90%-epiboly, RNA in situ); 32 more
- fgf3: (Segmentation:5-9 somites, RNA in situ) PMID:11959820; (Segmentation:5-9 somites, RNA in situ) PMID:15342476; 48 more
- bricd5: (Larval:Day 5, RNA in situ)
- si:ch211-226h8.11 (si:ch211-226h8.11): (Hatching:Pec-fin, RNA in situ); (Blastula:High, RNA in situ); 32 more
- rad1: (Blastula:Sphere, RNA in situ); (Segmentation:14-19 somites, RNA in situ); 32 more
- tarbp2: (Pharyngula:Prim-25, RNA in situ); (Blastula:1k-cell, RNA in situ); 32 more
- sb:cb916: (Pharyngula:High-pec, RNA in situ); (Pharyngula:Prim-5, RNA in situ); 5 more
- snai1a: (Segmentation:1-4 somites, RNA in situ) PMID:15809039; (Gastrula:75%-epiboly, RNA in situ) PMID:14499649; 3 more
- plekha7a: (Gastrula:50%-epiboly, RNA in situ) PMID:21628396; (Cleavage:8-cell, RNA in situ) PMID:21628396
- atp1b1b: (Adult, cDNA clone) PMID:11435403; (Adult, RT-PCR) PMID:11435403
- im:7147486: (Cleavage:4-cell, RNA in situ); (Segmentation:14-19 somites, RNA in situ); 32 more
- si:dkey-276j7.1: (Larval:Day 5, RNA in situ)
- brms1: (Segmentation:14-19 somites, RNA in situ); (Blastula:High, RNA in situ); 32 more
- sall4: (Gastrula:75%-epiboly, RNA in situ); (Gastrula:90%-epiboly, RNA in situ); 4 more
- cryba1a: (Adult, mass spec) PMID:18449354
- sp5a: (Pharyngula:Prim-5, RNA in situ) PMID:12889061
- rpp14: (Hatching:Long-pec, RNA in situ); (Segmentation:14-19 somites, RNA in situ); 32 more
- wnt8a: (Blastula:30%-epiboly, RNA in situ) PMID:15269175; (Gastrula:Shield, RNA in situ) PMID:15996547; 12 more
- otx2b: (Pharyngula:Prim-15, RNA in situ) PMID:12617801; (Pharyngula:Prim-15, RNA in situ) PMID:11861475; 40 more
- cript: (Gastrula:Germ-ring, RNA in situ); (Blastula:1k-cell, RNA in situ); 32 more
- csmd2: (Gastrula:75%-epiboly, RNA in situ); (Segmentation:14-19 somites, RNA in situ); 32 more
- usp48: (Pharyngula:Prim-15, RNA in situ); (Blastula:Dome, RNA in situ); 32 more
- fzd7a: (Blastula:30%-epiboly, RNA in situ) PMID:16033799; (Blastula:30%-epiboly, RT-PCR) PMID:16033799; 3 more
- carhsp1: (Pharyngula:Prim-5, RNA in situ); (Gastrula:90%-epiboly, RNA in situ); 32 more
- g6pc1a.2: (Hatching:Long-pec, RNA in situ); (Pharyngula:High-pec, RNA in situ)
- rbmx2: (Blastula:Oblong, RNA in situ); (Segmentation:5-9 somites, RNA in situ); 32 more
- dguok: (Pharyngula:Prim-5, RNA in situ); (Zygote:1-cell, RNA in situ); 32 more
- dcun1d2b: (Blastula:1k-cell, RNA in situ); (Gastrula:Bud, RNA in situ); 32 more
- lmbrd1 (LMBR1 domain containing 1): (Pharyngula:Prim-5, RNA in situ); (Gastrula:90%-epiboly, RNA in situ); 32 more
- chd1l: (Hatching:Pec-fin, RNA in situ); (Gastrula:Bud, RNA in situ); 32 more
- tshba: (Hatching:Long-pec, RNA in situ) PMID:14988429; (Larval:Day 5, RNA in situ) PMID:14752054; 1 more
- dap: (Pharyngula:High-pec, RNA in situ); (Segmentation:26+ somites, RNA in situ); 32 more
- nkx2.2b: (Pharyngula:Prim-5, RNA in situ) PMID:17389390
- im:7144432: (Cleavage:8-cell, RNA in situ); (Pharyngula:Prim-15, RNA in situ); 32 more
- im:7145289: (Gastrula:90%-epiboly, RNA in situ); (Zygote:1-cell, RNA in situ); 32 more
- im:6911767: (Gastrula:Bud, RNA in situ); (Blastula:128-cell, RNA in situ); 32 more
- cpsf6 (cleavage and polyadenylation specific factor 6): (Segmentation:20-25 somites, RNA in situ); (Segmentation:5-9 somites, RNA in situ); 3 more
- cmc1: (Segmentation:14-19 somites, RNA in situ); (Gastrula:Germ-ring, RNA in situ); 32 more
- sf3b6: (Segmentation:14-19 somites, RNA in situ); (Blastula:1k-cell, RNA in situ); 32 more
- pmm2: (Pharyngula:High-pec, RNA in situ); (Blastula:Dome, RNA in situ); 32 more
- im:7139397: (Cleavage:4-cell, RNA in situ); (Gastrula:Shield, RNA in situ); 32 more
- im:7145019: (Gastrula:50%-epiboly, RNA in situ); (Gastrula:Shield, RNA in situ); 4 more
- zgc:153913: (Hatching:Long-pec, RNA in situ); (Pharyngula:High-pec, RNA in situ)
- ypel3: (Gastrula:Shield, RNA in situ); (Gastrula:75%-epiboly, RNA in situ); 4 more
- map2k6: (Blastula:1k-cell, RT-PCR) PMID:10995439; (Segmentation:14-19 somites, RNA in situ); 40 more
- chrac1: (Blastula:128-cell, RNA in situ); (Blastula:1k-cell, RNA in situ); 32 more
- golim4b: (Blastula:512-cell, RNA in situ); (Segmentation:26+ somites, RNA in situ); 32 more
- stk3 (serine/threonine kinase 3 (STE20 homolog, yeast)): (Blastula:1k-cell, RNA in situ); (Gastrula:50%-epiboly, RNA in situ); 32 more
- has2: (Gastrula:Shield, RNA in situ) PMID:14729574; (Gastrula:Shield, RT-PCR) PMID:14729574; 9 more
- rtn4rl1b: (Larval:Protruding-mouth, RT-PCR) PMID:12949137; (Hatching:Long-pec, RT-PCR) PMID:12949137; 6 more
- coxfa4a: (Blastula:1k-cell, RNA in situ); (Blastula:Dome, RNA in situ); 32 more
- psmd7: (Pharyngula:Prim-5, RNA in situ); (Pharyngula:Prim-15, RNA in situ); 32 more
- galcb: (Pharyngula:High-pec, RNA in situ); (Cleavage:8-cell, RNA in situ); 32 more
- mafgb: (Gastrula:75%-epiboly, RT-PCR) PMID:15207702; (Segmentation:5-9 somites, RT-PCR) PMID:15207702; 5 more
- im:7148767: (Gastrula:Shield, RNA in situ); (Pharyngula:Prim-15, RNA in situ); 32 more
- rrm2 (ribonucleotide reductase M2 polypeptide): (Segmentation:1-4 somites, RNA in situ); (Gastrula:90%-epiboly, RNA in situ); 7 more
- ndufa13: (Blastula:512-cell, RNA in situ); (Cleavage:32-cell, RNA in situ); 32 more
- ube2d1b: (Gastrula:50%-epiboly, RNA in situ); (Blastula:Dome, RNA in situ); 32 more
- rab22a: (Gastrula:Bud, RNA in situ); (Pharyngula:Prim-15, RNA in situ); 32 more
- opn1mw1: (Larval:Protruding-mouth, RNA in situ) PMID:15081370
- aebp2: (Gastrula:Shield, RNA in situ); (Cleavage:16-cell, RNA in situ); 32 more
- clec16a: (Pharyngula:Prim-25, RNA in situ); (Blastula:256-cell, RNA in situ); 32 more
- pdzd4 (PDZ domain containing 4): (Pharyngula:High-pec, RNA in situ); (Hatching:Long-pec, RNA in situ)
- tollip: (Pharyngula:High-pec, RNA in situ); (Blastula:1k-cell, RNA in situ); 32 more
- si:ch73-40i7.5: (Gastrula:Germ-ring, RNA in situ); (Segmentation:5-9 somites, RNA in situ); 32 more
- rpap3: (Hatching:Long-pec, RNA in situ); (Segmentation:14-19 somites, RNA in situ); 6 more
- evx1: (Pharyngula:Prim-25, immunohistochemistry) PMID:14579383
- rhot1a: (Pharyngula:High-pec, RNA in situ); (Gastrula:Shield, RNA in situ); 32 more
- prkab1b: (Cleavage:4-cell, RNA in situ); (Gastrula:Germ-ring, RNA in situ); 32 more
- pex3: (Pharyngula:High-pec, RNA in situ); (Gastrula:75%-epiboly, RNA in situ); 32 more
- mrpl3: (Blastula:256-cell, RNA in situ); (Segmentation:14-19 somites, RNA in situ); 32 more
- raptor: (Larval:Day 4, RNA in situ) PMID:17222402
- rad21a: (Gastrula:75%-epiboly, RNA in situ); (Blastula:30%-epiboly, RNA in situ); 32 more
- serf2b: (Gastrula:90%-epiboly, RNA in situ); (Gastrula:50%-epiboly, RNA in situ); 32 more
- aurkb: (Segmentation:14-19 somites, RNA in situ) PMID:19543364
- tbx16l: (Blastula:30%-epiboly, RNA in situ) PMID:14711879; (Gastrula:Bud, RT-PCR) PMID:14757516; 18 more
- ciapin1: (Pharyngula:Prim-5, RNA in situ); (Segmentation:5-9 somites, RNA in situ); 32 more
- sb:cb113: (Gastrula:Shield, RNA in situ); (Gastrula:Bud, RNA in situ); 8 more
- dmrta2: (Pharyngula:High-pec, RT-PCR) PMID:15474464; (Hatching:Long-pec, RT-PCR) PMID:15474464; 13 more
- nkx2-5: (Adult, RT-PCR) PMID:12909711; (Pharyngula:Prim-15, RNA in situ) PMID:14602685; 26 more
- im:7145474: (Gastrula:Bud, RNA in situ); (Segmentation:10-13 somites, RNA in situ); 32 more
- vax1: (Pharyngula:Prim-5, RNA in situ) PMID:12538521; (Hatching:Long-pec, RNA in situ) PMID:12538521; 3 more
- chek1: (Segmentation:14-19 somites, RNA in situ); (Blastula:Oblong, RNA in situ); 32 more
- faf2: (Segmentation:5-9 somites, RNA in situ); (Blastula:256-cell, RNA in situ); 32 more
- im:7136610: (Gastrula:50%-epiboly, RNA in situ); (Gastrula:Germ-ring, RNA in situ); 32 more
- atp6ap1lb: (Segmentation:26+ somites, RNA in situ); (Cleavage:32-cell, RNA in situ); 32 more
- zgc:63569 (zgc:63569): (Gastrula:Shield, RNA in situ); (Gastrula:50%-epiboly, RNA in situ); 4 more
- sema3aa (sema domain, immunoglobulin domain (Ig), short basic domain, secreted, (semaphorin) 3Aa): (Gastrula:Shield, RNA in situ) PMID:10386838; (Segmentation:26+ somites, RNA in situ) PMID:12444253
- ndr1: (Blastula:30%-epiboly, RNA in situ) PMID:14499649; (Blastula:30%-epiboly, RNA in situ) PMID:21915332; 5 more
- azin1b (antizyme inhibitor 1b): (Blastula:1k-cell, RNA in situ); (Cleavage:32-cell, RNA in situ); 32 more
- usp3: (Gastrula:50%-epiboly, RNA in situ); (Gastrula:Shield, RNA in situ); 32 more
- prim1: (Segmentation:14-19 somites, RNA in situ)
- msx1b: (Gastrula:Bud, RNA in situ) PMID:16631154; (Blastula:30%-epiboly, RNA in situ) PMID:16631154; 1 more
- tmbim6: (Gastrula:75%-epiboly, RNA in situ); (Cleavage:8-cell, RNA in situ); 32 more
- tmsb: (Segmentation:5-9 somites, RNA in situ); (Cleavage:32-cell, RNA in situ); 32 more
- pcdh2a36: (Adult, RT-PCR) PMID:15475161
- her4.3: (Segmentation:5-9 somites, RNA in situ) PMID:21124961
- hoxc8a: (Gastrula:Germ-ring, RT-PCR) PMID:15358764; (Segmentation:14-19 somites, RNA in situ)
- rbks: (Segmentation:14-19 somites, RNA in situ); (Zygote:1-cell, RNA in situ); 32 more
- ppp1r10: (Blastula:Oblong, RNA in situ); (Segmentation:14-19 somites, RNA in situ); 32 more
- ptges: (Larval:Day 5, RT-PCR) PMID:17000094; (Gastrula:Shield, RT-PCR) PMID:17000094; 21 more
- cpne1: (Hatching:Long-pec, RNA in situ); (Pharyngula:High-pec, RNA in situ)
- sh2d4a: (Blastula:Sphere, RNA in situ); (Gastrula:75%-epiboly, RNA in situ); 32 more
- mcrs1: (Gastrula:90%-epiboly, RNA in situ); (Segmentation:20-25 somites, RNA in situ); 32 more
- dynll1: (Pharyngula:Prim-25, RNA in situ); (Cleavage:4-cell, RNA in situ); 32 more
- atp6v0b (ATPase H+ transporting V0 subunit b): (Cleavage:64-cell, RNA in situ); (Blastula:High, RNA in situ); 32 more
- tuba8l4: (Zygote:1-cell, RNA in situ); (Segmentation:1-4 somites, RNA in situ); 32 more
- efna2a: (Larval:Protruding-mouth, RNA in situ) PMID:10357940; (Pharyngula:Prim-5, RNA in situ); 6 more
- strip1: (Cleavage:16-cell, RNA in situ); (Gastrula:Bud, RNA in situ); 32 more
- piga: (Cleavage:4-cell, RNA in situ); (Segmentation:26+ somites, RNA in situ); 32 more
- cpa2: (Hatching:Long-pec, RNA in situ); (Cleavage:4-cell, RNA in situ); 7 more
- tmem209: (Segmentation:26+ somites, RNA in situ); (Cleavage:64-cell, RNA in situ); 32 more
- nr5a2: (Segmentation:10-13 somites, RNA in situ) PMID:11178880; (Hatching:Long-pec, RNA in situ) PMID:9178748; 15 more
- epor: (Larval:Days 7-13, RNA in situ) PMID:19304954
- stx12: (Gastrula:75%-epiboly, RNA in situ); (Gastrula:Germ-ring, RNA in situ); 32 more
- cpox (coproporphyrinogen oxidase): (Hatching:Long-pec, RNA in situ); (Cleavage:8-cell, RNA in situ); 4 more
- rbm14a: (Gastrula:75%-epiboly, RNA in situ); (Segmentation:26+ somites, RNA in situ); 32 more
- igfbp3: (Blastula:1k-cell, RT-PCR) PMID:14605935; (Blastula:High, RT-PCR) PMID:14605935; 12 more
- clic2: (Gastrula:90%-epiboly, RNA in situ); (Gastrula:50%-epiboly, RNA in situ); 4 more
- flot2a: (Gastrula:75%-epiboly, RNA in situ); (Blastula:Oblong, RNA in situ); 32 more
- prkcbb: (Larval:Protruding-mouth, immunohistochemistry) PMID:15253932
- opn1lw1: (Larval:Protruding-mouth, RNA in situ) PMID:15081370
- noto: (Segmentation:20-25 somites, RNA in situ) PMID:12702659; (Segmentation:20-25 somites, RNA in situ) PMID:17678853; 34 more
- tmem222a: (Gastrula:50%-epiboly, RNA in situ); (Gastrula:90%-epiboly, RNA in situ); 32 more
- nktr: (Pharyngula:Prim-5, RNA in situ); (Segmentation:10-13 somites, RNA in situ); 32 more
- timm8a: (Blastula:High, RNA in situ); (Gastrula:Germ-ring, RNA in situ); 32 more
- oser1: (Gastrula:Shield, RNA in situ); (Blastula:256-cell, RNA in situ); 32 more
- im:7137289: (Blastula:Oblong, RNA in situ); (Gastrula:Germ-ring, RNA in situ); 32 more
- tspan12: (Segmentation:1-4 somites, RNA in situ); (Pharyngula:Prim-15, RNA in situ); 32 more
- im:7136329: (Hatching:Long-pec, RNA in situ); (Zygote:1-cell, RNA in situ); 32 more
- st3gal3a: (Pharyngula:Prim-25, RNA in situ); (Gastrula:Bud, RNA in situ); 32 more
- thy1: (Adult, RNA in situ) PMID:12727449
- kpna7: (Blastula:Sphere, RNA in situ); (Hatching:Long-pec, RNA in situ); 32 more
- h3f3c: (Blastula:30%-epiboly, RNA in situ); (Pharyngula:Prim-15, RNA in situ); 32 more
- im:7149884: (Pharyngula:Prim-15, RNA in situ); (Gastrula:Bud, RNA in situ); 32 more
- neurog1: (Pharyngula:Prim-5, RNA in situ) PMID:17981814; (Hatching:Long-pec, RNA in situ) PMID:12524185; 9 more
- ctss1: (Blastula:512-cell, RNA in situ); (Gastrula:Shield, RNA in situ); 32 more
- fbxw4: (Blastula:128-cell, RNA in situ); (Gastrula:Bud, RNA in situ); 32 more
- kdsr: (Zygote:1-cell, RNA in situ); (Segmentation:26+ somites, RNA in situ); 32 more
- flncb: (Segmentation:14-19 somites, RNA in situ)
- nprl2: (Segmentation:5-9 somites, RNA in situ); (Blastula:256-cell, RNA in situ); 32 more
- gpx1b: (Larval:Days 21-29, RT-PCR) PMID:24666596; (Juvenile:Days 30-44, RT-PCR) PMID:24666596; 2 more
- im:7159184: (Segmentation:1-4 somites, RNA in situ); (Segmentation:10-13 somites, RNA in situ); 1 more
- lsm14b: (Gastrula:Shield, RNA in situ); (Blastula:256-cell, RNA in situ); 32 more
- h3f3d (H3 histone, family 3D): (Pharyngula:Prim-25, RNA in situ); (Pharyngula:High-pec, RNA in situ); 32 more
- lyz: (Pharyngula:Prim-5, RNA in situ) PMID:14579373; (Pharyngula:Prim-15, RNA in situ) PMID:14579373
- cdca3: (Gastrula:Germ-ring, RNA in situ); (Gastrula:75%-epiboly, RNA in situ); 4 more
- sf3a2 (splicing factor 3a, subunit 2): (Pharyngula:Prim-15, RNA in situ); (Gastrula:90%-epiboly, RNA in situ); 32 more
- smap1: (Larval:Day 5, RNA in situ)
- tmem39b: (Cleavage:2-cell, RNA in situ); (Zygote:1-cell, RNA in situ); 32 more
- im:7144447: (Blastula:Dome, RNA in situ); (Cleavage:32-cell, RNA in situ); 32 more
- bmpr1aa: (Larval:Day 5, RT-PCR) PMID:11222140; (Blastula:Oblong, RT-PCR) PMID:11222140; 34 more
- ubxn6: (Segmentation:5-9 somites, RNA in situ); (Blastula:Dome, RNA in situ); 32 more
- parp6a (poly (ADP-ribose) polymerase family, member 6a): (Segmentation:5-9 somites, RNA in situ); (Gastrula:90%-epiboly, RNA in situ); 32 more
- cdkn1a: (Larval:Protruding-mouth, RT-PCR) PMID:16322560; (Larval:Day 5, RT-PCR) PMID:16322560; 1 more

Identifier: ZFA:0001093
Parent terms: is a independent continuant; is a zebrafish anatomical entity
